# glomus tumor

Organism: Xenopus laevis
Source: Alliance of Genome Resources disease annotations
Evidence codes: IEA electronic annotation

A hemangiopericytic tumor that is a mesenchymal neoplasm composed of cells that closely resemble the modified smooth muscle cells of the normal glomus body.

Associated genes (1):
- glmn.L (glomulin, FKBP associated protein L homeolog): implicated via orthology, IEA based on GLMN (Hsa)

Identifier: DOID:2431
Synonyms: Glomangioma; Glomangiomas; glomus neoplasm; Glomus Tumors; glomus tumour
Parent terms: is a hemangiopericytic tumor; is a Vascular Tissue Neoplasms
Child terms with annotated genes: glomangioma (1)
